microRNA set: interleukin-18 receptor activity (GO:0042008)
Species: Homo sapiens
Database: miEAA, GO Annotations indirect mature

microRNAs (3):
hsa-miR-124-3p, hsa-miR-4677-3p, hsa-miR-8485
